TCX2 (AT4G14770)
Arabidopsis thaliana, AGRIS AtRegNet

Confirmed direct targets, PMID 25533953 (3):
REV, NAC101, AT5G60720
